Organism: Drosophila melanogaster
Source: GTRD 18.06
Method: at least one ChIP-seq meta-cluster of the factor in the promoter, -1000 to +100 bp from the transcription start site

Bound genes (497):
Qsox1, rogdi, CG32112, Orp8, GlcAT-I, Arglu1, Cox17, Dpm3, Fbxl4, ph-d, Cftr, CG18622, Keap1, if, Pih1D1, Dus2, Targ2, CG8060, Mur2B, ND-MNLL, CG5888, tRNA:Ala-CGC-1-2, scaRNA:MeU5-C46, CG42353, asRNA:CR44982,
Tbce, Clc, salm, PIG-Q, Targ1, rod, cl, Golgin97, inv, twr, lncRNA:CR44222, mRpL32, Hrs, tRNA:Gln-TTG-2-1, Mul1, CG1307, AsnS, for, chn, Adgf-A2, Ldh, Arfrp1, asRNA:CR44960, CG1648, CG43110,
CG2790, Cyp9f2, Mad, CG42512, Dll, lncRNA:CR43287, asRNA:CR46005, Sk2, modSP, Glys, unc-5, CG32182, SerRS-m, Hs3st-A, lncRNA:CR43958, lncRNA:CR44651, Adhr, Golgin84, FBgn0259705, CG8086, CG12851, Rdh1, CG33647, dpr5, lncRNA:CR31044,
Nepl20, CG10055, knrl, magu, CG9953, hrg, D2hgdh, Pask, NT5E-2, CG5757, RpL32, CG17294, CG13690, CG34398, TBC1D23, Tbp, w, ALiX, CG8768, chb, CG34056, CG7382, bves, btz, Reck,
Vha14-1, CG5742, Pex16, CG7943, CG12194, CG3104, lncRNA:CR43883, CG11317, CG12316, thoc6, lncRNA:CR43280, CG45089, H15, Hsp27, Afg3l2, lncRNA:CR44149, ds, mRpL53, CG13919, Ndf, COX7CL, Ugalt, Sfp24F, CG6885, p115,
fry, CG6813, FBgn0026370, mam, CG10947, Bet5, CG18764, Taf2, Hsp60A, idc, FBgn0259704, l(2)k09022, lncRNA:CR32660, CG31626, Hr39, CG31174, CG4586, CG45064, Idgf2, Use1, Nepl19, mRpL9, Phm, CG5104, rdgC,
RN-tre, Adsl, goe, CG17896, Pi3K21B, CG32115, grim, CG34355, dpy, CG15432, CG30411, emp, CG1607, CG5254, asRNA:CR46104, aos, TTLL4A, CG5910, Prosbeta5, Nemp, CG2017, Gprk2, CG4914, CG18766, Kah,
GlcT, U2af50, CG10307, CG33632, CG11099, E(z), aph-1, moody, sina, skl, Paf-AHalpha, FBgn0035707, bbx, l(1)G0320, MICU3, lap, Ptpmeg2, CG5877, CG33155, out, CG7025, CG3552, Aprt, CG5098, lsn,
zpg, Adh, fz2, trem, dysc, Trmt6, CG16717, gammaTub23C, CG7632, bbg, l(2)k09848, Gapdh2, CG2921, Atxn7, Rrp1, dnc, CG14314, CG3437, ana, cnn, Hr78, Ank2, Slip1, ND-ASHI, CG11309,
Cap-G, Trp1, Gnpnat, Osi24, papi, p24-1, SmE, CG7707, Ptp36E, E(spl)m7-HLH, pygo, CG17233, CG8838, RpS28b, brwl, Coa8, Spf30, santa-maria, r, Sptr, CG12075, exp, eEF1alpha1, adp, CG13631,
pico, ec, CG17075, Pino, pigs, CG32573, CG34033, pcs, CG14511, PNPase, CG32813, mir-3643, elav, CG15747, CG11964, Hexo2, Syx4, lncRNA:CR42794, snoRNA:Me28S-A1322, mRpS30, zfh1, CG6574, CG2258, alpha-Cat, Cpsf160,
pbl, MFS10, CG42327, CG11927, CG10802, anox, Chchd2, lncRNA:CR46102, Sirt4, CG4829, sgg, FBgn0259700, AMPdeam, lncRNA:CR44766, Imp, dbo, Atg13, Tmhs, CG1142, boi, RpS15Aa, CG31689, TRAM, FBgn0003328, Stt3A,
Moe, BtbVII, lncRNA:CR43704, SmydA-8, Coq8, frtz, tRNA:Asp-GTC-1-6, RNF220, alpha-Man-Ia, CG8001, ras, Gdi, amon, CG33298, CG30091, CG12128, CBP, Ac78C, CG34316, CG1637, Src64B, ced-6, ph-p, stumps, lncRNA:CR44895,
CG3719, CG13390, Cht7, fzr, snoRNA:Psi28S-1232, Snx21, bgcn, CG11426, CG33695, C1GalTA, eIF2Bbeta, numb, mRpS10, CG10337, CG1907, brat, asRNA:CR43933, Mcad, CG45049, org-1, CG12219, Alg3, CG4619, CG1847, lncRNA:CR34335,
CG4676, CG43736, Bx42, CG14990, CG9184, CG5390, Polr2E, gw, Tdg, NitFhit, mir-9380, Mis12, Fs, SoYb, tRNA:Ala-AGC-2-8, alphaCOP, qless, Sox102F, CG31495, mir-4942, mRRF1, nAChRalpha7, CG12643, Tapdelta, Hmt4-20,
Samuel, Gs2, spen, CG8661, beta-Man, kis, PMCA, Asx, mTerf3, PIG-G, asRNA:CR44512, mew, ERR, dre4, CG9981, sncRNA:128, CG32262, dup, GstT3, CG4968, Pka-R2, kay, CG32191, CG1635, Atf3,
sNPF-R, Kal1, CalpB, spri, Setd3, Tsp26A, Zaf1, Cht2, lncRNA:CR45650, lncRNA:CR44768, bel, CG14818, Rtnl1, Mgstl, Usp5, mRpL22, CG8034, CG31875, bip1, pk, mxt, CG2082, sp3, SkpB, tank,
sls, Kdm5, fz3, Phyhd1, SkpA, Cnep1r2, CG10348, AANATL7, Tob, Fas2, CG45065, COX7C, p53, lncRNA:CR31840, CG13326, CG3156, akirin, fws, CG3009, CG34417, Art3, Clp, oys, Argk1, CG10804,
CG7849, Obp99b, mir-4977, CG12541, Smyd4-4, RpS3A, Kpc2, CG18273, cpo, Lamtor3, RpS5a, prage, Dys, Pur-alpha, Hsp83, OstDelta, CG10479, AGO1, Nrd1, CG14322, DCP2, CG31431, RpS21, RpLP1, CG10512,
tRNA:Ala-CGC-1-3, Ent2, RpL17, nwk, larp, CG1602, CG14965, CG4119, CG14434, FBgn0028336, lncRNA:CR46085, SLIRP1, brp, Pex14, MRP, CG17778, FBgn0051713, FBgn0261014, CG34038, bowl, PGAP2, IleRS-m

Factor: hng1 (hinge1)
